Organism: Homo sapiens
Source: Enrichr library Rummagene signatures
Set type: gene sets mined from supplementary tables of open-access papers
Resource: https://rummagene.com/

Labelled up (82):
ABCA6, ACOD1, ARHGAP11A, ASTL, CD48, CD80, CHST4, CLEC4E, CLTRN, CMPK2, COLEC10, CSF2, CSF3, CXCL1, CXCL10, CXCL11, CXCL2, CXCL3, CXCL9, CYP11A1, CYP2J2, CYP7A1, DAAM2, DLL4, EFHB,
EVA1A, FAM110D, FGF18, FOXD4, FOXD4L1, FOXD4L3, FOXD4L4, FOXD4L5, FOXD4L6, FRMD7, GBP5, GJD3, GRIN3A, HCAR2, HCAR3, HERC3, HSD11B1, HSPA12B, IFI44, IFI44L, IFIT1, IFIT1B, IFIT2, IFIT3, IL23A,
LAMP3, MT1X, MT2A, MX1, MX2, NR4A1, OAS2, OASL, OIT3, OR5B12, OR5B2, OR5B21, PCDH18, PDE4B, PLA2G7, PLAT, PLVAP, PTGS2, RIGI, ROS1, RSAD2, SAMD9L, SERPINB3, SERPINB4, SLC2A14,
SLC2A3, SLC51B, SOCS2, STK31, TNFAIP6, TNFSF10, TNIP3

Set: PMC10042141-Table 1.XLSX-Control Vs 1759c-UP-id
Study: PMC10042141
